Organism: Homo sapiens
Source: Rat Genome Database disease ontology annotations
Evidence codes: EXP inferred from experiment; IAGP association of genotype and phenotype

Genes annotated directly (2):
- COL1A2 (collagen type I alpha 2 chain): EXP from CTD PMID:15077201; IAGP from ClinVar; IAGP from OMIM; 13 more
- COL1A1 (collagen type I alpha 1 chain): IAGP from ClinVar; IAGP from ClinVar PMID:10739762; IAGP from ClinVar PMID:11113887; 19 more

Disease: Ehlers-Danlos syndrome cardiac valvular type
An Ehlers-Danlos syndrome that is characterized by severe problems with heart valves and that has material basis in homozygous or compound heterozygous mutation in the COL1A2 gene on chromosome 7q21.
Identifier: DOID:0080730
Synonyms: cardiac valvular form of autosomal recessive Ehlers-Danlos syndrome; cardiac valvular form of Ehlers-Danlos syndrome; EDSCV; Ehlers-Danlos Syndrome, Arthrochalasis Type; Ehlers-Danlos syndrome, cardiac valvular form; Ehlers-Danlos syndrome, cardiac valvular form, autosomal recessive
Parent terms: is a autosomal recessive disease; is a Ehlers-Danlos syndrome
